# mitral valve formation (GO:0003192)

Organism: Homo sapiens
Source: miEAA, GO Annotations indirect mature

microRNAs (58):
hsa-miR-146a-5p hsa-miR-627-3p hsa-miR-296-5p hsa-miR-139-5p hsa-miR-4764-3p hsa-miR-29b-3p hsa-miR-5196-3p hsa-miR-519d-5p hsa-miR-623 hsa-miR-515-5p hsa-miR-335-3p hsa-miR-30c-5p hsa-miR-5088-3p hsa-miR-34b-3p hsa-miR-6871-3p hsa-miR-449a hsa-miR-30d-5p hsa-miR-34a-5p hsa-miR-410-3p hsa-miR-211-5p hsa-miR-142-3p hsa-miR-585-5p hsa-miR-500b-3p hsa-miR-4793-5p hsa-miR-23b-3p
hsa-miR-10b-5p hsa-miR-5695 hsa-miR-29c-3p hsa-miR-27b-3p hsa-miR-423-3p hsa-miR-24-3p hsa-miR-144-3p hsa-miR-326 hsa-miR-363-3p hsa-miR-30a-5p hsa-miR-1277-3p hsa-miR-6761-3p hsa-miR-181a-5p hsa-miR-29a-3p hsa-miR-30b-5p hsa-miR-204-5p hsa-miR-200c-3p hsa-miR-200b-3p hsa-miR-935 hsa-miR-5682 hsa-miR-519e-5p hsa-miR-3130-5p hsa-miR-5006-3p hsa-miR-101-3p hsa-miR-4755-5p
hsa-miR-34c-5p hsa-miR-129-5p hsa-miR-601 hsa-miR-9-5p hsa-miR-30a-3p hsa-miR-30e-5p hsa-miR-183-5p hsa-miR-4482-5p
